Organism: Mus musculus
Source: MSigDB 2026.2.Mm, Mammalian Phenotype Ontology

Members (11):
Atp2a2, Casz1, Gaa, Hspb7, Mrgprd, Myh10, Nf1, Ntrk3, Tmem94, Zfpm2, Zswim8

Set: MP_GLOBULAR_HEART
overall shape of the heart is more rounded than usual, lacking a distinct apex
Exact source: MP:0031511
